Organism: Danio rerio
Source: Gene Ontology annotations
Aspect: biological process
Evidence codes: IMP mutant phenotype

Genes annotated directly (2):
- flot2a (flotillin 2a): acts upstream of or within, IMP PMID:28225561
- gdf3 (growth differentiation factor 3): involved in, IMP PMID:24892953

Further genes annotated to more specific terms (3):
fdx1, plcd4a, sec14l8

GO term: regulation of epiboly involved in gastrulation with mouth forming second
Any process that modulates the frequency, rate or extent of epiboly involved in gastrulation with mouth forming second.
Identifier: GO:1904086
Parent terms: is a regulation of morphogenesis of an epithelium
Regulates: regulates epiboly involved in gastrulation with mouth forming second
Child terms with annotated genes: negative regulation of epiboly involved in gastrulation with mouth forming second (1); positive regulation of epiboly involved in gastrulation with mouth forming second (2)
